Organism: Homo sapiens
Source: Enrichr library Jensen TISSUES
Set type: genes or proteins expressed in a tissue or cell type
Resource: http://tissues.jensenlab.org/

Genes (15):
- C8orf17 (chromosome 8 putative open reading frame 17)
- CDCA8 (cell division cycle associated 8)
- CEP250 (centrosomal protein 250)
- CHD9 (chromodomain helicase DNA binding protein 9)
- HACD2 (3-hydroxyacyl-CoA dehydratase 2)
- LRATD2 (LRAT domain containing 2)
- METTL1 (methyltransferase 1, tRNA methylguanosine)
- PTP4A3 (protein tyrosine phosphatase 4A3)
- RSRC1 (arginine and serine rich coiled-coil 1)
- SYCE2 (synaptonemal complex central element protein 2)
- TP53RK (TP53 regulating kinase)
- TSPAN9 (tetraspanin 9)
- UBL3 (ubiquitin like 3)
- WBP1L (WW domain binding protein 1 like)
- ZNF124 (zinc finger protein 124)

Gene set: Pt-K2_cell
